GO Molecular Function Annotations 2025
Organism: Homo sapiens
Source: Harmonizome
curated annotations of genes with molecular functions

## aspartate-tRNA(Asn) ligase activity
Catalysis of the reaction: tRNA(Asx) + L-aspartate + ATP = aspartyl-tRNA(Asx) + diphosphate + AMP. (Gene Ontology, GO_0050560)
Genes: DARS2

## cholinesterase activity
Catalysis of the reaction: an acylcholine + H2O = choline + a carboxylic acid anion. (Gene Ontology, GO_0004104)
Genes: ACHE, BCHE

## N-acylphosphatidylethanolamine-specific phospholipase D activity
Catalysis of the release of N-acylethanolamine from N-acyl-phosphatidylethanolamine (NAPE) to generate N-acylethanolamine (NAE). (Gene Ontology, GO_0070290)
Genes: NAPEPLD

## lactosylceramide 1,3-N-acetyl-beta-D-glucosaminyltransferase activity
Catalysis of the reaction: cytolipin-H + UDP-N-acetyl-D-glucosamine = N-acetyl-D-glucosaminyl-1,3-beta-D-galactosyl-1,4-beta-D-glucosylceramide + UDP. (Gene Ontology, GO_0047256)
Genes: B3GNT5

## tRNA-guanosine(34) queuine transglycosylase activity
Genes: QTRT1

## mono-ADP-D-ribose binding
Genes: TRPM2

## ribonuclease E activity
Catalysis of the cleavage of single-stranded RNA that is monophosphorylated at its 5'-end; cleavage occurs predominantly at 5 nucleotides from the 5'-end and in A + U-rich regions, and is blocked by the presence of a 5'-triphosphate group. (Gene Ontology, GO_0008995)
Genes: PPP1R8

## dolichyl pyrophosphate Glc1Man9GlcNAc2 alpha-1,3-glucosyltransferase activity
Genes: ALG8

## malonyl-CoA decarboxylase activity
Catalysis of the reaction: malonyl-CoA = acetyl-CoA + CO2. (Gene Ontology, GO_0050080)
Genes: MLYCD

## inositol-1,4,5,6-tetrakisphosphate 3-kinase activity
Genes: IPMK

## D-ribitol-5-phosphate cytidylyltransferase activity
Genes: CRPPA

## adenylylsulfate-ammonia adenylyltransferase activity
Genes: FHIT

## steroid 21-monooxygenase activity
Catalysis of the reaction: a steroid + donor-H2 + O2 = a 21-hydroxysteroid + acceptor + H2O. (Gene Ontology, GO_0004509)
Genes: CYP21A2

## arachidonate 15-lipoxygenase activity
Catalysis of the reaction: arachidonate + O2 = (5Z,8Z,11Z,13E)-(15S)-15-hydroperoxyicosa-5,8,11,13-tetraenoate. (Gene Ontology, GO_0050473)
Genes: ALOX12, ALOX15, ALOX15B

## tryptophan 2,3-dioxygenase activity
Catalysis of the reaction: L-tryptophan + O2 = N-formyl-L-kynurenine. (Gene Ontology, GO_0004833)
Genes: IDO1, IDO2, TDO2

## nitrate reductase activity
Catalysis of the reaction: nitrite + acceptor = nitrate + reduced acceptor. (Gene Ontology, GO_0008940)
Genes: GPHN, MTARC1, MTARC2

## cis-stilbene-oxide hydrolase activity
Catalysis of the reaction: cis-stilbene oxide + H2O = (+)-(1R,2R)-1,2-diphenylethane-1,2-diol. (Gene Ontology, GO_0033961)
Genes: EPHX1

## 2-hydroxy-ATP hydrolase activity
Genes: NUDT1

## spermine oxidase activity
Genes: SMOX

## linoleic acid epoxygenase activity
Catalysis of an NADPH- and oxygen-dependent reaction that converts linoleic acid to a cis-epoxyoctadecenoic acid. (Gene Ontology, GO_0071614)
Genes: CYP2J2

## fumarylpyruvate hydrolase activity
Catalysis of the reaction: fumarylpyruvate + H2O = fumarate + pyruvate + H+. (Gene Ontology, GO_0034545)
Genes: FAHD1

## alpha-amylase activity
Catalysis of the endohydrolysis of (1->4)-alpha-D-glucosidic linkages in polysaccharides containing three or more alpha-(1->4)-linked D-glucose units. (Gene Ontology, GO_0004556)
Genes: AMY1A, AMY1B, AMY1C, AMY2A, AMY2B

## 6-phosphofructokinase activity
Catalysis of the reaction: ATP + D-fructose-6-phosphate = ADP + D-fructose 1,6-bisphosphate. (Gene Ontology, GO_0003872)
Genes: PFKL, PFKM, PFKP

## 2-hydroxy-dATP hydrolase activity
Genes: NUDT1

## fumarylacetoacetase activity
Catalysis of the reaction: 4-fumarylacetoacetate + H(2)O = acetoacetate + fumarate + H(+). (Gene Ontology, GO_0004334)
Genes: FAH

## methenyltetrahydrofolate cyclohydrolase activity
Catalysis of the reaction: 5,10-methenyltetrahydrofolate + H2O = 10-formyltetrahydrofolate. (Gene Ontology, GO_0004477)
Genes: MTHFD1, MTHFD2, MTHFD2L

## geranylgeranyl diphosphate synthase activity
Genes: COX10, GGPS1

## myosin II heavy chain binding
Interacting selectively and non-covalently with a heavy chain of a myosin II complex. (Gene Ontology, GO_0032038)
Genes: LIMCH1, MYL3, MYL4

## aldose 1-epimerase activity
Catalysis of the reaction: alpha-D-glucose = beta-D-glucose. Also acts on L-arabinose, D-xylose, D-galactose, maltose and lactose. (Gene Ontology, GO_0004034)
Genes: GALM

## GTP 3',8'-cyclase activity
Genes: MOCS1

